Organism: Homo sapiens
Source: miEAA, miRTarBase mature

microRNAs (39):
hsa-miR-425-3p, hsa-miR-4537, hsa-miR-5186, hsa-miR-767-5p, hsa-miR-383-3p, hsa-miR-4743-5p, hsa-miR-32-5p, hsa-miR-4276, hsa-miR-3145-5p, hsa-miR-6771-5p, hsa-miR-599, hsa-miR-424-5p, hsa-miR-500a-3p, hsa-miR-335-5p, hsa-miR-4327, hsa-miR-892c-5p, hsa-miR-6516-5p, hsa-miR-92a-3p, hsa-miR-152-3p, hsa-miR-6499-3p, hsa-miR-455-3p, hsa-miR-92b-3p, hsa-miR-367-3p, hsa-miR-6746-5p, hsa-miR-363-3p,
hsa-miR-377-5p, hsa-miR-148a-3p, hsa-miR-4284, hsa-miR-148b-3p, hsa-miR-6499-5p, hsa-miR-25-3p, hsa-miR-485-5p, hsa-miR-7977, hsa-miR-506-5p, hsa-miR-24-3p, hsa-miR-508-5p, hsa-miR-302f, hsa-miR-3178, hsa-miR-487a-3p

microRNA set: BAZ2B
